Gene set: ethyl
Species: Homo sapiens
Database: Harmonizome dataset GeneRIF Biological Term Annotations
Set type: biological term
Association: gene-biological term associations from literature-supported statements describing functions of genes
Measurement: association by literature curation

Genes (7):
- BAX (BCL2 associated X, apoptosis regulator)
- BCL2 (BCL2 apoptosis regulator)
- HBA1 (hemoglobin subunit alpha 1)
- ICAM1 (intercellular adhesion molecule 1)
- NFKB1 (nuclear factor kappa B subunit 1)
- TUBA1B (tubulin alpha 1b)
- VCAM1 (vascular cell adhesion molecule 1)
